microRNA set: regulation of mitochondrial translation (GO:0070129)
Species: Homo sapiens
Database: miEAA, GO Annotations indirect mature

microRNAs (116):
hsa-let-7a-5p, hsa-miR-122-3p, hsa-miR-1224-3p, hsa-miR-1226-5p, hsa-miR-1236-3p, hsa-miR-124-3p, hsa-miR-1270, hsa-miR-1277-5p, hsa-miR-134-3p, hsa-miR-139-3p, hsa-miR-153-5p, hsa-miR-15a-5p, hsa-miR-15b-5p, hsa-miR-16-5p, hsa-miR-186-5p, hsa-miR-190a-3p, hsa-miR-193b-3p, hsa-miR-195-5p, hsa-miR-1972, hsa-miR-1976, hsa-miR-223-3p, hsa-miR-2276-5p, hsa-miR-25-3p, hsa-miR-26a-1-3p, hsa-miR-26a-2-3p,
hsa-miR-26b-5p, hsa-miR-2861, hsa-miR-3115, hsa-miR-3136-3p, hsa-miR-3157-5p, hsa-miR-324-5p, hsa-miR-329-3p, hsa-miR-331-3p, hsa-miR-340-5p, hsa-miR-362-3p, hsa-miR-3667-3p, hsa-miR-370-3p, hsa-miR-378a-5p, hsa-miR-3941, hsa-miR-3977, hsa-miR-423-3p, hsa-miR-4265, hsa-miR-4271, hsa-miR-4278, hsa-miR-4279, hsa-miR-4296, hsa-miR-432-5p, hsa-miR-4322, hsa-miR-4323, hsa-miR-4423-3p,
hsa-miR-4428, hsa-miR-4531, hsa-miR-4533, hsa-miR-4536-3p, hsa-miR-455-3p, hsa-miR-4633-5p, hsa-miR-4639-3p, hsa-miR-4650-5p, hsa-miR-4716-3p, hsa-miR-4725-3p, hsa-miR-4726-3p, hsa-miR-4743-5p, hsa-miR-4747-5p, hsa-miR-4758-3p, hsa-miR-4789-5p, hsa-miR-484, hsa-miR-5011-5p, hsa-miR-5192, hsa-miR-5196-5p, hsa-miR-526b-5p, hsa-miR-532-5p, hsa-miR-5587-5p, hsa-miR-576-5p, hsa-miR-603, hsa-miR-615-3p,
hsa-miR-620, hsa-miR-625-5p, hsa-miR-627-5p, hsa-miR-634, hsa-miR-642a-5p, hsa-miR-6507-3p, hsa-miR-6732-5p, hsa-miR-6734-3p, hsa-miR-6734-5p, hsa-miR-6758-3p, hsa-miR-6767-3p, hsa-miR-6777-3p, hsa-miR-6778-3p, hsa-miR-6780a-3p, hsa-miR-6780b-5p, hsa-miR-6789-5p, hsa-miR-6793-3p, hsa-miR-6794-5p, hsa-miR-6801-5p, hsa-miR-6804-5p, hsa-miR-6805-5p, hsa-miR-6813-3p, hsa-miR-6824-5p, hsa-miR-6834-5p, hsa-miR-6868-3p,
hsa-miR-6881-3p, hsa-miR-6892-3p, hsa-miR-6893-3p, hsa-miR-7111-3p, hsa-miR-7114-5p, hsa-miR-7155-3p, hsa-miR-769-5p, hsa-miR-8081, hsa-miR-8485, hsa-miR-877-3p, hsa-miR-924, hsa-miR-92a-3p, hsa-miR-935, hsa-miR-937-5p, hsa-miR-940, hsa-miR-98-5p
